microRNA set: PAMR1
Species: Homo sapiens
Database: miEAA, miRTarBase mature

microRNAs (1):
- hsa-miR-93-3p
